Disease: chronic obstructive pulmonary disease
Species: Mus musculus
Database: Alliance of Genome Resources disease annotations
Description: An obstructive lung disease that is a chronic and progressive disorder of small airways in the lungs and that is characterized by irreversible airflow obstruction, typically identified by reductions in quantitative spirometric indices, induced forced expiratory volume at 1 second (FEV1) and the ratio of FEV1 to forced vital capacity (less than 0.7 is diagnostic of COPD). Lung volume is increased and pulmonary hypertension may occur. The pathologic changes result in the disruption of the airflow in the bronchial airways. Signs and symptoms include shortness of breath, wheezing, productive cough and chest tightness. COPD is a consequence (an end result) of chronic bronchitis, emphysema or both.
Identifier: DOID:3083
Synonyms: Chronic Airflow Obstruction; Chronic Airflow Obstructions; Chronic Obstructive Airway Disease; Chronic Obstructive Lung Disease; COAD; COLD
Parent terms: is a obstructive lung disease
Child terms with annotated genes: pulmonary emphysema (62)
Evidence codes: IEA electronic annotation; TAS traceable author statement

Associated genes (239):
- Ctla4: marker via orthology, IEA based on CTLA4 (Hsa) | implicated via orthology, IEA based on CTLA4 (Hsa)
- Adam9: marker via orthology, IEA based on ADAM9 (Hsa)
- Tnfrsf1b: marker via orthology, IEA based on TNFRSF1B (Hsa)
- Serpine1: marker via orthology, IEA based on SERPINE1 (Hsa), Serpine1 (Rno)
- Defb1: implicated via orthology, IEA based on DEFB1 (Hsa)
- Gzmc: marker via orthology, IEA based on GZMB (Hsa)
- Map2k4: marker via orthology, IEA based on MAP2K4 (Hsa)
- Tnfrsf1a: marker via orthology, IEA based on TNFRSF1A (Hsa)
- Mbl2 (mannose-binding lectin (protein C) 2): marker via orthology, IEA based on MBL2 (Hsa)
- Smad4: marker via orthology, IEA based on Smad4 (Rno)
- Serpina3c: implicated via orthology, IEA based on SERPINA3 (Hsa)
- Serpina1e: implicated via orthology, IEA based on SERPINA1 (Hsa)
- Casp8: marker via orthology, IEA based on Casp8 (Rno)
- Htr2a (5-hydroxytryptamine (serotonin) receptor 2A): implicated via orthology, IEA based on HTR2A (Hsa)
- Il15: marker via orthology, IEA based on IL15 (Hsa)
- Fam13a: implicated via orthology, IEA based on FAM13A (Hsa)
- Ccl1: implicated via orthology, IEA based on CCL1 (Hsa)
- Il1rn: implicated via orthology, IEA based on IL1RN (Hsa)
- Adrb1: implicated via orthology, IEA based on ADRB1 (Hsa)
- Ang5: marker via orthology, IEA based on ANG (Hsa)
- Serpina1a: implicated via orthology, IEA based on SERPINA1 (Hsa)
- Ctss: marker via orthology, IEA based on CTSS (Hsa) | implicated via orthology, IEA based on CTSS (Hsa)
- Hykk: implicated via orthology, IEA based on HYKK (Hsa)
- Fkbp5: implicated via orthology, IEA based on FKBP5 (Hsa)
- Ang6: marker via orthology, IEA based on ANG (Hsa)
- Il6: marker via orthology, IEA based on IL6 (Hsa)
- Lrp1b: implicated via orthology, IEA based on LRP1B (Hsa)
- Cxcl9: marker via orthology, IEA based on CXCL9 (Hsa)
- AI182371: marker via orthology, IEA based on C5 (Hsa)
- Ntrk1: marker via orthology, IEA based on NTRK1 (Hsa)
- Nod2: implicated via orthology, IEA based on NOD2 (Hsa)
- Ccl7: marker via orthology, IEA based on CCL7 (Hsa)
- Hbb-bh2 (hemoglobin beta, bh2): marker via orthology, IEA based on HBB (Hsa)
- Glcci1: implicated via orthology, IEA based on GLCCI1 (Hsa)
- Gstm6: implicated via orthology, IEA based on GSTM1 (Hsa) | marker via orthology, IEA based on GSTM1 (Hsa)
- Serpina3g (serine (or cysteine) peptidase inhibitor, clade A, member 3G): implicated via orthology, IEA based on SERPINA3 (Hsa)
- Chit1: marker via orthology, IEA based on CHIT1 (Hsa)
- Muc5b (mucin 5, subtype B, tracheobronchial): marker via orthology, IEA based on MUC5B (Hsa)
- Cxcl5: marker via orthology, IEA based on CXCL5 (Hsa)
- Bambi: marker via orthology, IEA based on BAMBI (Hsa)
- Gstt1: implicated via orthology, IEA based on GSTT1 (Hsa)
- Sftpa1: implicated via orthology, IEA based on SFTPA1 (Hsa) | marker via orthology, IEA based on SFTPA1 (Hsa)
- Sod3: implicated via orthology, IEA based on SOD3 (Hsa)
- Il27: implicated via orthology, IEA based on IL27 (Hsa)
- Mpo: marker via orthology, IEA based on Mpo (Rno); IEA based on MPO (Hsa)
- Il12rb2: implicated via orthology, IEA based on IL12RB2 (Hsa)
- Il12b: implicated via orthology, IEA based on IL12B (Hsa)
- Serpina3j: implicated via orthology, IEA based on SERPINA3 (Hsa)
- Tlr4: marker via orthology, IEA based on TLR4 (Hsa) | implicated via orthology, IEA based on TLR4 (Hsa)
- Lep: marker via orthology, IEA based on LEP (Hsa) | implicated via orthology, IEA based on LEP (Hsa)
- Hbb-b1: marker via orthology, IEA based on HBB (Hsa)
- Prnp: implicated via orthology, IEA based on PRNP (Hsa)
- Gstcd: implicated via orthology, IEA based on GSTCD (Hsa)
- Mmp1a: marker via orthology, IEA based on Mmp1 (Rno)
- Gzma: marker via orthology, IEA based on GZMA (Hsa)
- Mir210 (microRNA 210): marker via orthology, IEA based on MIR210 (Hsa)
- Serpina3i: implicated via orthology, IEA based on SERPINA3 (Hsa)
- Cd40: marker via orthology, IEA based on CD40 (Hsa)
- Slc22a5: marker via orthology, IEA based on Slc22a5 (Rno)
- Vegfa: marker via orthology, IEA based on VEGFA (Hsa), Vegfa (Rno)
- Mmp9 (matrix metallopeptidase 9): implicated via orthology, IEA based on MMP9 (Hsa) | marker via orthology, IEA based on MMP9 (Hsa), Mmp9 (Rno)
- Cftr: implicated via orthology, IEA based on CFTR (Hsa)
- Pde4d: implicated via orthology, IEA based on PDE4D (Hsa)
- Abcc1: marker via orthology, IEA based on ABCC1 (Hsa)
- Gstm2: implicated via orthology, IEA based on GSTM1 (Hsa) | marker via orthology, IEA based on GSTM1 (Hsa)
- Egr1: marker via orthology, IEA based on EGR1 (Hsa)
- Sftpb: implicated via orthology, IEA based on SFTPB (Hsa)
- Hdac8: marker via orthology, IEA based on HDAC8 (Hsa)
- Il17f: marker via orthology, IEA based on IL17F (Hsa), Il17f (Rno)
- Nfe2l2: marker via orthology, IEA based on Nfe2l2 (Rno) | implicated via orthology, IEA based on NFE2L2 (Hsa)
- Ccr5: marker via orthology, IEA based on CCR5 (Hsa)
- Il1rl1: marker via orthology, IEA based on IL1RL1 (Hsa)
- Hp: marker via orthology, IEA based on HP (Hsa)
- Ace: implicated via orthology, IEA based on ACE (Hsa)
- Ang: marker via orthology, IEA based on ANG (Hsa)
- Grik5: implicated via orthology, IEA based on GRIK5 (Hsa)
- Lepr: marker via orthology, IEA based on LEPR (Hsa) | implicated via orthology, IEA based on LEPR (Hsa)
- Slc22a21: marker via orthology, IEA based on Slc22a5 (Rno)
- Clca1: marker via orthology, IEA based on CLCA1 (Hsa) | implicated via orthology, IEA based on CLCA1 (Hsa)
- Slc6a4: implicated via orthology, IEA based on SLC6A4 (Hsa)
- Selp: marker via orthology, IEA based on SELP (Hsa)
- Egfr: marker via orthology, IEA based on EGFR (Hsa), Egfr (Rno)
- Ang3: marker via orthology, IEA based on ANG (Hsa)
- Chrna5: implicated via orthology, IEA based on CHRNA5 (Hsa)
- Il5ra: marker via orthology, IEA based on IL5RA (Hsa)
- Flt1: marker via orthology, IEA based on FLT1 (Hsa)
- Ptger2: implicated via orthology, IEA based on PTGER2 (Hsa)
- Cxcl10: marker via orthology, IEA based on CXCL10 (Hsa)
- C3: marker via orthology, IEA based on C3 (Hsa)
- Cma1: marker via orthology, IEA based on CMA1 (Hsa)
- Cxcl11: marker via orthology, IEA based on CXCL11 (Hsa)
- Crp: marker via orthology, IEA based on CRP (Hsa)
- Cyp1a1: implicated via orthology, IEA based on CYP1A1 (Hsa)
- Fas: marker via orthology, IEA based on Fas (Rno)
- Plau: marker via orthology, IEA based on PLAU (Hsa) | implicated via orthology, IEA based on Plau (Rno)
- Gstm1: implicated via orthology, IEA based on GSTM1 (Hsa) | marker via orthology, IEA based on GSTM1 (Hsa)
- Pid1: marker via orthology, IEA based on PID1 (Hsa) | implicated via orthology, IEA based on PID1 (Hsa)
- Chrna7: implicated via orthology, IEA based on CHRNA7 (Hsa)
- Nod1: marker via orthology, IEA based on NOD1 (Hsa)
- Xrcc5: implicated via orthology, IEA based on XRCC5 (Hsa)
- Ccl17: marker via orthology, IEA based on CCL17 (Hsa)
- Gzmg (granzyme G): marker via orthology, IEA based on GZMB (Hsa)
- Nat3: implicated via orthology, IEA based on NAT2 (Hsa)
- Cd86: implicated via orthology, IEA based on CD86 (Hsa) | marker via orthology, IEA based on CD86 (Hsa)
- Serpina3n: implicated via orthology, IEA based on SERPINA3 (Hsa)
- Kdr: marker via orthology, IEA based on KDR (Hsa)
- Hc (hemolytic complement): marker via orthology, IEA based on C5 (Hsa)
- Adrb2: implicated via orthology, IEA based on ADRB2 (Hsa) | marker via orthology, IEA based on ADRB2 (Hsa)
- Rtel1: implicated via orthology, IEA based on RTEL1 (Hsa)
- Cd14: marker via orthology, IEA based on CD14 (Hsa)
- Serpina3f: implicated via orthology, IEA based on SERPINA3 (Hsa)
- Adcy2: implicated via orthology, IEA based on ADCY2 (Hsa)
- Hbb-bs: marker via orthology, IEA based on HBB (Hsa)
- Ang4: marker via orthology, IEA based on ANG (Hsa)
- Gstm3: marker via orthology, IEA based on GSTM1 (Hsa) | implicated via orthology, IEA based on GSTM1 (Hsa)
- Nos2 (nitric oxide synthase 2, inducible): marker via orthology, IEA based on NOS2 (Hsa) | implicated via orthology, IEA based on Nos2 (Rno)
- Chrm3 (cholinergic receptor, muscarinic 3, cardiac): implicated via orthology, IEA based on CHRM3 (Hsa)
- Hhip: implicated via orthology, IEA based on HHIP (Hsa)
- Rora: implicated via orthology, IEA based on RORA (Hsa)
- Gzmf: marker via orthology, IEA based on GZMB (Hsa)
- Cyp1a2: implicated via orthology, IEA based on CYP1A2 (Hsa)
- Tgfb1: implicated via orthology, IEA based on TGFB1 (Hsa); IEA based on TGFB1 (Hsa), Tgfb1 (Rno) | marker via orthology, IEA based on TGFB1 (Hsa)
- Col1a1: marker via orthology, IEA based on COL1A1 (Hsa)
- Gstp3: implicated via orthology, IEA based on GSTP1 (Hsa)
- Gzme (granzyme E): marker via orthology, IEA based on GZMB (Hsa)
- Icam1: marker via orthology, IEA based on ICAM1 (Hsa), Icam1 (Rno)
- Il16: marker via orthology, IEA based on IL16 (Hsa)
- Serpina3m: implicated via orthology, IEA based on SERPINA3 (Hsa)
- Csmd1: implicated via orthology, IEA based on CSMD1 (Hsa)
- Gstp2: implicated via orthology, IEA based on GSTP1 (Hsa)
- Mapt: implicated via orthology, IEA based on MAPT (Hsa)
- Nat1: implicated via orthology, IEA based on NAT2 (Hsa)
- Nqo1: implicated via orthology, IEA based on NQO1 (Hsa) | marker via orthology, IEA based on Nqo1 (Rno)
- Serpina3b: implicated via orthology, IEA based on SERPINA3 (Hsa)
- Hdac2: marker via orthology, IEA based on Hdac2 (Rno)
- Nat2: implicated via orthology, IEA based on NAT2 (Hsa)
- Chi3l1: marker via orthology, IEA based on CHI3L1 (Hsa)
- Gzmn: marker via orthology, IEA based on GZMB (Hsa)
- Csf2: marker via orthology, IEA based on CSF2 (Hsa)
- F2: marker via orthology, IEA based on F2 (Hsa)
- Fto (FTO alpha-ketoglutarate dependent dioxygenase): implicated via orthology, IEA based on FTO (Hsa)
- Il18: marker via orthology, IEA based on IL18 (Hsa)
- Ager: marker via orthology, IEA based on AGER (Hsa)
- Ptgs2: marker via orthology, IEA based on PTGS2 (Hsa)
- Hbb-bt: marker via orthology, IEA based on HBB (Hsa)
- Serpina1d: implicated via orthology, IEA based on SERPINA1 (Hsa)
- Cyp2e1: implicated via orthology, IEA based on CYP2E1 (Hsa)
- Crhr1: implicated via orthology, IEA based on CRHR1 (Hsa)
- Cxcl1: marker via orthology, IEA based on CXCL1 (Hsa)
- F2rl1: implicated via orthology, IEA based on F2RL1 (Hsa)
- Il13ra1: implicated via orthology, IEA based on IL13RA1 (Hsa)
- Casp12: marker via orthology, IEA based on Casp12 (Rno)
- C5ar1: marker via orthology, IEA based on C5AR1 (Hsa)
- Ccl12: marker via orthology, IEA based on CCL2 (Hsa), CCL7 (Hsa), CCL8 (Hsa)
- Hspa4: marker via orthology, IEA based on HSPA4 (Hsa)
- Ang2: marker via orthology, IEA based on ANG (Hsa)
- Slc22a4: marker via orthology, IEA based on Slc22a4 (Rno)
- Bdkrb2: implicated via orthology, IEA based on BDKRB2 (Hsa)
- Ntf3: marker via orthology, IEA based on NTF3 (Hsa)
- Chrna3: implicated via orthology, IEA based on CHRNA3 (Hsa)
- Polr2a: implicated via orthology, IEA based on POLR2A (Hsa)
- Sftpd: marker via orthology, IEA based on SFTPD (Hsa) | implicated via orthology, IEA based on SFTPD (Hsa)
- Serpina3a: implicated via orthology, IEA based on SERPINA3 (Hsa)
- Gzmb: marker via orthology, IEA based on GZMB (Hsa)
- Ccl5: marker via orthology, IEA based on CCL5 (Hsa)
- Lrrc32: marker via orthology, IEA based on LRRC32 (Hsa)
- Eln: implicated via orthology, IEA based on ELN (Hsa)
- Mcam: marker via orthology, IEA based on MCAM (Hsa)
- Timp1: marker via orthology, IEA based on Timp1 (Rno)
- Cyp27b1: implicated via orthology, IEA based on CYP27B1 (Hsa)
- Cat (catalase): marker via orthology, IEA based on CAT (Hsa)
- Ddit3: marker via orthology, IEA based on Ddit3 (Rno)
- Ccn2: marker via orthology, IEA based on Ccn2 (Rno)
- Tmem18: implicated via orthology, IEA based on TMEM18 (Hsa)
- Htr4: implicated via orthology, IEA based on HTR4 (Hsa)
- Serpina1b: implicated via orthology, IEA based on SERPINA1 (Hsa)
- Mapk8 (mitogen-activated protein kinase 8): marker via orthology, IEA based on MAPK8 (Hsa)
- Stat1: marker via orthology, IEA based on Stat4 (Rno)
- Casp3: marker via orthology, IEA based on Casp3 (Rno)
- Cd80 (CD80 antigen): marker via orthology, IEA based on CD80 (Hsa)
- Hbb-b2: marker via orthology, IEA based on HBB (Hsa)
- Il17a: marker via orthology, IEA based on IL17A (Hsa), Il17a (Rno)
- Sox5: implicated via orthology, IEA based on SOX5 (Hsa)
- Erbb3: marker via orthology, IEA based on Erbb3 (Rno)
- Il5: marker via orthology, IEA based on IL5 (Hsa)
- Cyp2r1: implicated via orthology, IEA based on CYP2R1 (Hsa)
- Il10: marker via orthology, IEA based on Il10 (Rno)
- Cxcl3: marker via orthology, IEA based on CXCL1 (Hsa)
- Hspa1a: implicated via orthology, IEA based on HSPA1A (Hsa)
- Muc5ac: implicated via orthology, IEA based on Muc5ac (Rno) | marker via orthology, IEA based on MUC5AC (Hsa)
- Cxcr2: marker via orthology, IEA based on CXCR2 (Hsa)
- Plaur: marker via orthology, IEA based on Plaur (Rno)
- Faim2: marker via orthology, IEA based on Faim2 (Rno)
- Ccl8: marker via orthology, IEA based on CCL8 (Hsa)
- Nr3c1: marker via orthology, IEA based on NR3C1 (Hsa)
- Tns1: marker via orthology, IEA based on TNS1 (Hsa)
- Muc1 (mucin 1, transmembrane): marker via orthology, IEA based on MUC1 (Hsa)
- Cxcl2: marker via orthology, IEA based on CXCL1 (Hsa)
- Adam33: implicated via orthology, IEA based on ADAM33 (Hsa)
- Cst3: marker via orthology, IEA based on CST3 (Hsa)
- Hmox1 (heme oxygenase 1): implicated via orthology, IEA based on HMOX1 (Hsa) | marker via orthology, IEA based on Hmox1 (Rno)
- Grin2b: implicated via orthology, IEA based on GRIN2B (Hsa)
- Gc: implicated via orthology, IEA based on GC (Hsa)
- Gzmd: marker via orthology, IEA based on GZMB (Hsa)
- Mir126a: marker via orthology, IEA based on MIR126 (Hsa)
- Sftpc: implicated via orthology, IEA based on SFTPC (Hsa)
- Lbp: marker via orthology, IEA based on LBP (Hsa)
- Nos1: marker via orthology, IEA based on NOS1 (Hsa)
- Smpd3: marker via orthology, IEA based on Smpd3 (Rno)
- Ccl2: marker via orthology, IEA based on CCL2 (Hsa)
- Gstp1: implicated via orthology, IEA based on GSTP1 (Hsa)
- Ccl11: marker via orthology, IEA based on CCL11 (Hsa), CCL8 (Hsa); IEA based on CCL11 (Hsa)
- Ireb2: implicated via orthology, IEA based on IREB2 (Hsa), Ireb2 (Rno); IEA based on IREB2 (Hsa) | marker via orthology, IEA based on IREB2 (Hsa)
- Il18bp (interleukin 18 binding protein): marker via orthology, IEA based on IL18BP (Hsa)
- Edn1: implicated via orthology, IEA based on EDN1 (Hsa)
- Serpina1c: implicated via orthology, IEA based on SERPINA1 (Hsa)
- Il1b (interleukin 1 beta): implicated via orthology, IEA based on IL1B (Hsa)
- Il13 (interleukin 13): implicated via orthology, IEA based on IL13 (Hsa)
- Ccl22: marker via orthology, IEA based on CCL22 (Hsa)
- Trpa1: implicated via orthology, IEA based on TRPA1 (Hsa)
- Ptgdr2: marker via orthology, IEA based on PTGDR2 (Hsa)
- Ppargc1a: marker via orthology, IEA based on PPARGC1A (Hsa)
- Keap1: implicated via orthology, IEA based on KEAP1 (Hsa)
- Ephx1: implicated via orthology, IEA based on EPHX1 (Hsa)
- Il9: marker via orthology, IEA based on IL9 (Hsa)
- Cyba: implicated via orthology, IEA based on CYBA (Hsa)
- Fasl: marker via orthology, IEA based on Faslg (Rno)
- Pon1: marker via orthology, IEA based on PON1 (Hsa)
- Ccr3: marker via orthology, IEA based on CCR3 (Hsa)
- Bcl2l1: marker via orthology, IEA based on BCL2L1 (Hsa)
- Adipoq: marker via orthology, IEA based on ADIPOQ (Hsa)
- Cd28: marker via orthology, IEA based on CD28 (Hsa)
- Gsr: implicated via orthology, IEA based on GSR (Hsa)
- Cxcr3: marker via orthology, IEA based on CXCR3 (Hsa)
- Serpina3k: implicated via orthology, IEA based on SERPINA3 (Hsa)
- Bnip3: marker via orthology, IEA based on Bnip3 (Rno)
- Ccl4: marker via orthology, IEA based on CCL4 (Hsa)
- Serpine2: implicated via orthology, IEA based on SERPINE2 (Hsa)
- Tnf: implicated via orthology, IEA based on TNF (Hsa)

Shown not to apply (1):
- Htr4 : not implicated, TAS (Htr4<tm1Comp>) PMID:24183679

Further genes annotated to more specific terms (25):
Csf3, Fga, Ins2, Alb, Nfkbia, Mmp2, Ptma, Spink5, Itgb6, Mus81, Fstl1, Bloc1s6, Kl, Serpina1, Ins1, Ednra, Mmp1b, Clptm1l, Plagl2, Gstm5, Smo, Fut8, Jun, Gclc, Elane
